peptidyl-proline 3-dioxygenase activity
Macaca mulatta, Gene Ontology annotations

Catalysis of the reaction: peptidyl L-proline + 2-oxoglutarate + O2 = peptidyl trans-3-hydroxy-L-proline + succinate + CO2.

Identifier: GO:0031544
Parent terms: is a peptidyl-proline dioxygenase activity
Child terms with annotated genes: procollagen-proline 3-dioxygenase activity (3)
Aspect: molecular function
Evidence codes: IEA electronic annotation

Genes annotated directly (1):
- OGFOD1 (2-oxoglutarate and iron dependent oxygenase domain containing 1): enables, IEA

Further genes annotated to more specific terms (3):
- P3H1 (prolyl 3-hydroxylase 1)
- P3H2 (prolyl 3-hydroxylase 2)
- P3H3 (prolyl 3-hydroxylase 3)
